Relations of Homo sapiens TMEM268 in curated interaction databases, through Pathway Commons

TMEM268 interacts with ABCC4 (BioGRID) [PMID 33961781]; AMIGO3 (IntAct/BioGRID) [PMID 28514442, 33961781]; CDKAL1 (BioGRID) [PMID 33961781]; CHRNA9 (IntAct/BioGRID) [PMID 28514442]; CYP51A1 (BioGRID) [PMID 33961781]; DHRS7 (BioGRID) [PMID 33961781]; ELAVL1 (BioGRID) [PMID 19322201]; GCGR (BioGRID) [PMID 33961781]; HMGCR (BioGRID) [PMID 33961781]; MARCHF4 (BioGRID) [PMID 33961781]; MTOR (BioGRID) [PMID 18570873, 20338997]; OR10H2 (BioGRID) [PMID 33961781]; RDH11 (BioGRID) [PMID 33961781]; REL (IntAct/BioGRID) [PMID 21988832]; RETSAT (BioGRID) [PMID 33961781]; RICTOR (BioGRID) [PMID 20338997]; RPTOR (BioGRID) [PMID 18570873]; SLC12A9 (BioGRID) [PMID 33961781]; SLC27A3 (BioGRID) [PMID 33961781]; SLC7A1 (IntAct/BioGRID) [PMID 28514442]; SNX14 (BioGRID) [PMID 33961781]; SREBF1 (BioGRID) [PMID 33961781]; SREBF2 (BioGRID) [PMID 33961781]; TMEM200A (BioGRID) [PMID 33961781]; TMEM201 (BioGRID) [PMID 33961781].
TMEM268 interacts with TMEM63B (BioGRID) [PMID 33961781]; TOP3B (BioGRID) [PMID 35748872]; TYW1 (BioGRID) [PMID 33961781]; VRK2 (BioGRID) [PMID 33961781].